microRNA: mmu-miR-664-5p
Species: Mus musculus
Database: DIANA-TarBase v9

Targets supported by HITS-CLIP (138):
Rgs2, Map4k3, Ccnt2, Spg11, Pitrm1, Sec24b, Sec31a, Slamf7, Cep170, Dclre1c, Usp24, Manf, Ap3d1, Txnip, Nacc1, Gse1, Ube4b, Med13l, Lamtor1, Tln1, Hspa5, Fam120b, Eif3f, Alms1, Sh3kbp1,
Dctn4, Inpp5d, Hbp1, Iqgap1, Nceh1, H2-Ab1, Tial1, Zfp512b, Cmtr1, Tspan14, Ap2b1, Surf6, Pes1, Asxl2, Tnrc6a, Ube2w, Wdfy3, Lima1, Dclre1b, Nipa2, Rnf111, Prrc2c, Gigyf1, Lrif1, Cdc42bpb,
Bptf, Rrbp1, Tent4b, Atp6v1a, Zhx1, Grpel2, Wwp2, Vezf1, Esrra, Kpna6, Sphk2, Pan3, R3hdm2, Phc3, Cux1, Cct4, Tpp2, Son, Mbtd1, Ubap2l, Smarcc1, Utrn, Lpl, Ascc3, Nbeal1,
Mast2, Zfp263, Smox, Samtor, Cbfb, Ttyh3, Nup93, Pald1, Dmxl1, Trim25, Rreb1, Runx1, Tomm70a, Hsp90b1, Ptbp3, Tbrg1, Mycbp2, Uap1l1, Ttc17, Plxna1, Abr, Cep350, Vps26a, Ep400, Sdf2,
Tnrc6c, Qrich1, Canx, Efhd2, Nsd1, Pbrm1, Krit1, Atp2b1, Lcp1, Ankrd17, Cd28, Rbm27, Xpo4, Dnajb9, Snd1, Top2b, Nfx1, Tbc1d9, Zfp91, Picalm, Trim33, Mast3, Vps35, Rock1, Piezo1,
Pik3cd, Thoc2, Plxna2, Appl2, Nfe2l2, Arhgap35, Mbnl1, Eif4g1, Plekhm1, Rufy2, Fermt3, Gatad2b, Gsk3b
